# Steep acetabular roof

Organism: Homo sapiens
Source: Human Phenotype Ontology gene annotations

An exaggeration of the normal arched form of the acetabular roof such that it takes on a steep appearance.

Genes with this phenotype in their diseases (3):
- CPAP (centrosome assembly and centriole elongation protein): Seckel syndrome 4 (OMIM:613676, 1/2)
- ERCC1 (ERCC excision repair 1, endonuclease non-catalytic subunit): cerebrooculofacioskeletal syndrome 4 (OMIM:610758, 1/1)
- FGFR2 (fibroblast growth factor receptor 2): FGFR2-related bent bone dysplasia (ORPHA:313855, very frequent)

Identifier: HP:0010455
Parent terms: is a Abnormal acetabulum morphology
